microRNA set: blood coagulation (GO:0007596)
Species: Mus musculus
Database: miEAA, GO Annotations indirect mature

microRNAs (93):
- mmu-let-7b-5p
- mmu-miR-100-5p
- mmu-miR-10a-5p
- mmu-miR-10b-5p
- mmu-miR-1191a
- mmu-miR-1192
- mmu-miR-1195
- mmu-miR-1199-5p
- mmu-miR-125a-3p
- mmu-miR-126a-5p
- mmu-miR-129-1-3p
- mmu-miR-129-2-3p
- mmu-miR-129-5p
- mmu-miR-142a-3p
- mmu-miR-149-5p
- mmu-miR-155-5p
- mmu-miR-15a-5p
- mmu-miR-17-5p
- mmu-miR-181a-5p
- mmu-miR-181b-5p
- mmu-miR-181c-5p
- mmu-miR-181d-5p
- mmu-miR-1894-5p
- mmu-miR-1905
- mmu-miR-190a-5p
- mmu-miR-1912-3p
- mmu-miR-1946b
- mmu-miR-19b-3p
- mmu-miR-210-3p
- mmu-miR-223-3p
- mmu-miR-290a-5p
- mmu-miR-291a-5p
- mmu-miR-291b-5p
- mmu-miR-292a-5p
- mmu-miR-301b-3p
- mmu-miR-3064-5p
- mmu-miR-3085-3p
- mmu-miR-3087-3p
- mmu-miR-3089-5p
- mmu-miR-3097-3p
- mmu-miR-3100-5p
- mmu-miR-3110-5p
- mmu-miR-329-3p
- mmu-miR-339-5p
- mmu-miR-340-5p
- mmu-miR-343
- mmu-miR-344d-3p
- mmu-miR-344e-3p
- mmu-miR-3470b
- mmu-miR-3473c
- mmu-miR-34a-5p
- mmu-miR-34b-5p
- mmu-miR-34c-5p
- mmu-miR-362-3p
- mmu-miR-362-5p
- mmu-miR-381-3p
- mmu-miR-3971
- mmu-miR-410-3p
- mmu-miR-425-5p
- mmu-miR-449a-5p
- mmu-miR-449b
- mmu-miR-449c-5p
- mmu-miR-450b-3p
- mmu-miR-451a
- mmu-miR-466d-5p
- mmu-miR-466i-3p
- mmu-miR-466i-5p
- mmu-miR-466k
- mmu-miR-466l-5p
- mmu-miR-466q
- mmu-miR-495-3p
- mmu-miR-5101
- mmu-miR-511-3p
- mmu-miR-5125
- mmu-miR-532-3p
- mmu-miR-539-3p
- mmu-miR-541-5p
- mmu-miR-546
- mmu-miR-590-3p
- mmu-miR-665-3p
- mmu-miR-669a-3-3p
- mmu-miR-669a-3p
- mmu-miR-669o-3p
- mmu-miR-670-5p
- mmu-miR-692
- mmu-miR-706
- mmu-miR-709
- mmu-miR-712-5p
- mmu-miR-717
- mmu-miR-741-3p
- mmu-miR-804
- mmu-miR-99a-5p
- mmu-miR-99b-5p
